Organism: Xenopus laevis
Source: Alliance of Genome Resources disease annotations
Evidence codes: IEA electronic annotation

Associated genes (2):
- c2h3orf52.L (chromosome 2 C3orf52 homolog L homeolog): implicated via orthology, IEA based on C3orf52 (Hsa)
- c2h3orf52.S (chromosome 2 C3orf52 homolog S homeolog): implicated via orthology, IEA based on C3orf52 (Hsa)

Disease: hypotrichosis 15
A hypotrichosis that is characterized by sparse or absent hair on the scalp and/or body, and eyebrows and eyelashes may be sparse or absent as well that has material basis in homozygous mutation in the C3ORF52 gene on chromosome 3q13.
Identifier: DOID:0060968
Synonyms: HYPT15
Parent terms: is a autosomal recessive disease; is a hypotrichosis
